Organism: Mus musculus
Source: Enrichr library MGI Mammalian Phenotype 2017
Set type: genes associated with a phenotype

Genes (23):
Id4, Tshr, Opa3, Chst11, Mitf, Pax8, Postn, Col27a1, Thrb, Mgp, Smad3, Fgfr3, Smpd3, Kat6b, Fam20c, Gnptab, Snx10, Clec3b, Rgs10, Gusb, Col2a1, Ddr2, Gli2

Set: MP:0006395 abnormal epiphyseal plate morphology
